Organism: Homo sapiens
Source: SMPDB, Enrichment Map gene sets

Genes (47):
- ABCC8 (ATP binding cassette subfamily C member 8)
- ABCC9 (ATP binding cassette subfamily C member 9)
- ADRB1 (adrenoceptor beta 1)
- ALG10B (ALG10 alpha-1,2-glucosyltransferase B)
- ATP1A1 (ATPase Na+/K+ transporting subunit alpha 1)
- ATP1A2 (ATPase Na+/K+ transporting subunit alpha 2)
- ATP1A3 (ATPase Na+/K+ transporting subunit alpha 3)
- ATP1A4 (ATPase Na+/K+ transporting subunit alpha 4)
- ATP1B1 (ATPase Na+/K+ transporting subunit beta 1)
- ATP1B2 (ATPase Na+/K+ transporting subunit beta 2)
- ATP1B3 (ATPase Na+/K+ transporting subunit beta 3)
- ATP1B4 (ATPase Na+/K+ transporting family member beta 4)
- ATP2A2 (ATPase sarcoplasmic/endoplasmic reticulum Ca2+ transporting 2)
- CACNA1C (calcium voltage-gated channel subunit alpha1 C)
- CACNA1G (calcium voltage-gated channel subunit alpha1 G)
- CACNA1H (calcium voltage-gated channel subunit alpha1 H)
- CACNA2D2 (calcium voltage-gated channel auxiliary subunit alpha2delta 2)
- CACNB1 (calcium voltage-gated channel auxiliary subunit beta 1)
- CHRM2 (cholinergic receptor muscarinic 2)
- DLG1 (discs large MAGUK scaffold protein 1)
- FXYD2 (FXYD domain containing ion transport regulator 2)
- HCN4 (hyperpolarization activated cyclic nucleotide gated potassium channel 4)
- KCNA5 (potassium voltage-gated channel subfamily A member 5)
- KCND3 (potassium voltage-gated channel subfamily D member 3)
- KCNE1 (potassium voltage-gated channel subfamily E regulatory subunit 1)
- KCNE2 (potassium voltage-gated channel subfamily E regulatory subunit 2)
- KCNH2 (potassium voltage-gated channel subfamily H member 2)
- KCNIP2 (potassium voltage-gated channel interacting protein 2)
- KCNJ11 (potassium inwardly rectifying channel subfamily J member 11)
- KCNJ2 (potassium inwardly rectifying channel subfamily J member 2)
- KCNJ3 (potassium inwardly rectifying channel subfamily J member 3)
- KCNJ4 (potassium inwardly rectifying channel subfamily J member 4)
- KCNJ5 (potassium inwardly rectifying channel subfamily J member 5)
- KCNJ8 (potassium inwardly rectifying channel subfamily J member 8)
- KCNK1 (potassium two pore domain channel subfamily K member 1)
- KCNQ1 (potassium voltage-gated channel subfamily Q member 1)
- PLN (phospholamban)
- PRKACA (protein kinase cAMP-activated catalytic subunit alpha)
- PRKAR1A (protein kinase cAMP-dependent type I regulatory subunit alpha)
- RYR2 (ryanodine receptor 2)
- SCN5A (sodium voltage-gated channel alpha subunit 5)
- SLC8A1 (solute carrier family 8 member A1)
- SNTA1 (syntrophin alpha 1)
- SNTB1 (syntrophin beta 1)
- SNTB2 (syntrophin beta 2)
- TPM1 (tropomyosin 1)
- TPM2 (tropomyosin 2)

Pathway: Arbutamine Action Pathway
Identifier: SMP0000664
